# collagen biosynthetic process (GO:0032964)

Organism: Mus musculus
Source: miEAA, GO Annotations indirect mature

microRNAs (14):
- mmu-let-7e-5p
- mmu-miR-1970
- mmu-miR-210-3p
- mmu-miR-2136
- mmu-miR-29a-3p
- mmu-miR-29b-1-5p
- mmu-miR-29b-3p
- mmu-miR-30e-5p
- mmu-miR-33-3p
- mmu-miR-382-3p
- mmu-miR-668-3p
- mmu-miR-669b-5p
- mmu-miR-676-3p
- mmu-miR-9-5p
